Organism: Homo sapiens
Source: Probes & Drugs

Targets (30):
- ADORA3 (adenosine A3 receptor): biochemical pActivity 6.12
- ALDH1A1 (aldehyde dehydrogenase 1 family member A1): biochemical pActivity 4.45
- ALOX15 (arachidonate 15-lipoxygenase): biochemical pActivity 4.6
- AMPC: biochemical pActivity 5.15
- BLM (BLM RecQ like helicase): biochemical pActivity 4.7
- CHRM1 (cholinergic receptor muscarinic 1): biochemical pActivity 5.35
- CYP3A4 (cytochrome P450 family 3 subfamily A member 4): biochemical pActivity 4.7
- FBXO3 (F-box protein 3): biochemical pActivity 5.3
- HSD17B10 (hydroxysteroid 17-beta dehydrogenase 10): biochemical pActivity 4.45
- HTR1A (5-hydroxytryptamine receptor 1A): biochemical pActivity 5.19; cellular pActivity 8.89
- HTR2A (5-hydroxytryptamine receptor 2A): cellular pActivity 8.72
- HTR2B (5-hydroxytryptamine receptor 2B): cellular pActivity 8.89
- HTR2C (5-hydroxytryptamine receptor 2C): cellular pActivity 9.7
- HTR3A (5-hydroxytryptamine receptor 3A): biochemical pActivity 6.8
- HTR3B (5-hydroxytryptamine receptor 3B): biochemical pActivity 6.8
- HTR4 (5-hydroxytryptamine receptor 4): biochemical pActivity 8.01
- HTR7 (5-hydroxytryptamine receptor 7): cellular pActivity 8.67
- KDM4E (lysine demethylase 4E): biochemical pActivity 4.4
- LMNA (lamin A/C): biochemical pActivity 7.4
- MAPT (microtubule associated protein tau): biochemical pActivity 4.55
- MTOR (mechanistic target of rapamycin kinase): cellular pActivity 4.68
- NFKB1 (nuclear factor kappa B subunit 1): biochemical pActivity 4.9
- NPSR1 (neuropeptide S receptor 1): biochemical pActivity 5.4
- PMP22 (peripheral myelin protein 22): biochemical pActivity 4.07
- PTPN11 (protein tyrosine phosphatase non-receptor type 11): biochemical pActivity 4.4
- RORC (RAR related orphan receptor C): biochemical pActivity 4.95
- SLC36A1 (solute carrier family 36 member 1): inhibitor
- SLC36A2 (solute carrier family 36 member 2): inhibitor
- SLC6A4 (solute carrier family 6 member 4): biochemical pActivity 4.81
- TSHR (thyroid stimulating hormone receptor): biochemical pActivity 5.3

Compound: OXITRIPTAN
